WFDC1
Homo sapiens, miEAA, NPInter mature

microRNAs (9):
hsa-miR-1224-3p, hsa-miR-1260a, hsa-miR-1260b, hsa-miR-148b-3p, hsa-miR-187-3p, hsa-miR-3143, hsa-miR-377-3p, hsa-miR-532-3p, hsa-miR-802
